Organism: Xenopus tropicalis
Source: Alliance of Genome Resources disease annotations
Evidence codes: IEA electronic annotation

Associated genes (20):
- prkaca (protein kinase, cAMP-dependent, alpha catalytic subunit): marker via orthology, IEA based on Prkaca (Rno), Prkacb (Rno)
- fgfr1 (fibroblast growth factor receptor 1): marker via orthology, IEA based on Fgfr1 (Rno)
- acvr1b (activin A receptor type 1B): marker via orthology, IEA based on Acvr1b (Rno)
- il1r1 (interleukin 1 receptor type 1 gene 1): marker via orthology, IEA based on Il1r1 (Rno)
- gfra1 (GDNF family receptor alpha 1): marker via orthology, IEA based on Gfra1 (Rno)
- smad1 (SMAD family member 1): marker via orthology, IEA based on Smad1 (Rno)
- csnk2b (casein kinase 2 beta): marker via orthology, IEA based on Csnk2b (Rno)
- mme (membrane metalloendopeptidase): marker via orthology, IEA based on Mme (Rno)
- smad9 (SMAD family member 9): marker via orthology, IEA based on Smad9 (Rno)
- adamts1 (ADAM metallopeptidase with thrombospondin type 1 motif 1): marker via orthology, IEA based on Adamts1 (Rno)
- smad2 (SMAD family member 2): marker via orthology, IEA based on Smad2 (Rno)
- ret (ret proto-oncogene): marker via orthology, IEA based on Ret (Rno)
- aif1l (allograft inflammatory factor 1-like): marker via orthology, IEA based on Aif1 (Rno)
- smad3 (SMAD family member 3): marker via orthology, IEA based on Smad3 (Rno)
- txnrd1 (thioredoxin reductase 1): marker via orthology, IEA based on Txnrd1 (Rno)
- mcam (melanoma cell adhesion molecule): marker via orthology, IEA based on Mcam (Rno)
- smad7 (SMAD family member 7): marker via orthology, IEA based on Smad7 (Rno)
- smad4 (SMAD family member 4): marker via orthology, IEA based on Smad4 (Rno)
- fgf2 (fibroblast growth factor 2): marker via orthology, IEA based on Fgf2 (Rno)
- prkacb (protein kinase cAMP-activated catalytic subunit beta): marker via orthology, IEA based on Prkacb (Rno)

Disease: hypoglossal nerve disease
A glossopharyngeal nerve disease that is located in the hypoglossal nerve (twelfth cranial nerve).
Identifier: DOID:13814
Synonyms: cranial nerve XII diseases; cranial nerve XII disorders; disorder of 12th nerve; disorder of hypoglossal [12th] nerve; disorder of hypoglossal nerve; disorder of XII nerve
Parent terms: is a glossopharyngeal nerve disease
